# negative regulation of cell-cell adhesion mediated by cadherin

Organism: Sus scrofa
Source: Gene Ontology annotations
Aspect: biological process
Evidence codes: IBA biological aspect of ancestor; IEA electronic annotation; ISS sequence or structural similarity

Any process that stops, prevents, or reduces the frequency, rate or extent of cell-cell adhesion mediated by cadherin.

Genes annotated directly (2):
- NEXMIF (neurite extension and migration factor): involved in, IBA
- TGFB1 (transforming growth factor beta 1): involved in, ISS; IEA

Genes annotated directly: involved in, IEA (7):
BMP6 NOTCH4 MAD2L2 NOTCH1 VEGFA RGCC PPM1F

Identifier: GO:2000048
Parent terms: is a negative regulation of cell-cell adhesion; is a regulation of cell-cell adhesion mediated by cadherin
Regulates: negatively regulates cell-cell adhesion mediated by cadherin
